WDR75
Homo sapiens, miEAA, NPInter mature

microRNAs (20):
- hsa-miR-130a-3p
- hsa-miR-130b-3p
- hsa-miR-216a-3p
- hsa-miR-301a-3p
- hsa-miR-301b-3p
- hsa-miR-302a-3p
- hsa-miR-302b-3p
- hsa-miR-302d-3p
- hsa-miR-302e
- hsa-miR-361-3p
- hsa-miR-3666
- hsa-miR-372-3p
- hsa-miR-373-3p
- hsa-miR-4295
- hsa-miR-454-3p
- hsa-miR-520a-5p
- hsa-miR-520b-3p
- hsa-miR-520c-3p
- hsa-miR-520d-5p
- hsa-miR-520e-3p
